Organism: Homo sapiens
Source: miEAA, NPInter mature

microRNAs (29):
- hsa-miR-497-3p
- hsa-miR-16-1-3p
- hsa-miR-455-3p
- hsa-miR-199a-5p
- hsa-miR-423-5p
- hsa-miR-3184-3p
- hsa-miR-449a
- hsa-miR-184
- hsa-miR-744-3p
- hsa-miR-34c-5p
- hsa-miR-181b-3p
- hsa-miR-412-3p
- hsa-miR-215-5p
- hsa-miR-760
- hsa-miR-449b-3p
- hsa-miR-424-5p
- hsa-miR-192-3p
- hsa-miR-370-3p
- hsa-miR-665
- hsa-miR-382-5p
- hsa-miR-877-3p
- hsa-miR-15b-5p
- hsa-miR-493-5p
- hsa-miR-34a-3p
- hsa-miR-3129-5p
- hsa-miR-296-3p
- hsa-miR-195-3p
- hsa-miR-199b-5p
- hsa-miR-503-3p

microRNA set: MXRA8
